Gene set: GOMF_ENZYME_ACTIVATOR_ACTIVITY
Species: Homo sapiens
Database: MSigDB 2026.2.Hs, GO molecular function
Description: enzyme activator activity
Exact source: GO:0008047

Members (659):
ABHD5 ABI1 ABL1 ABL2 ABR ACAP1 ACAP2 ACAP3 ACBD6 ACVR2B ADAP1 ADAP2 ADGRB3 ADIPOQ ADRM1 AFAP1L2 AGAP1 AGAP11 AGAP2 AGAP3 AGAP4 AGAP5 AGAP6 AGAP7P AGAP9
AGFG1 AGFG2 AGRN AGT AIM2 AJUBA ALDH1A1 ALK ALKAL1 ALKAL2 ALOX5AP ALS2 AMBRA1 ANGPT4 APAF1 APH1A APH1B APOA1 APOA2 APOA4 APOA5 APOC1 APOC2 APOE APOH
APP ARAP1 ARAP2 AREG ARF4 ARFGAP1 ARFGAP2 ARFGAP3 ARHGAP1 ARHGAP10 ARHGAP11A ARHGAP11B ARHGAP12 ARHGAP15 ARHGAP17 ARHGAP18 ARHGAP19 ARHGAP20 ARHGAP21 ARHGAP22 ARHGAP23 ARHGAP24 ARHGAP25 ARHGAP26 ARHGAP27
ARHGAP28 ARHGAP29 ARHGAP30 ARHGAP31 ARHGAP32 ARHGAP33 ARHGAP35 ARHGAP36 ARHGAP39 ARHGAP4 ARHGAP40 ARHGAP42 ARHGAP44 ARHGAP45 ARHGAP5 ARHGAP6 ARHGAP8 ARHGAP9 ARHGEF1 ARHGEF10L ARHGEF12 ARHGEF16 ARHGEF6 ARL1 ARRB1
ASAP1 ASAP2 ASAP3 ATG13 ATP2A3 ATP6AP1 ATP6V0C ATP6V0D1 ATP6V1A ATP6V1D ATP6V1E1 AXIN1 AZIN1 AZIN2 B3GAT3 BAD BCAS3 BCL10 BCL2L13 BCR BEX3 BMI1 BMP2 BNIP2 BRPF1
BTC BTK BTRC C9orf72 CAB39 CAB39L CALM1 CALM2 CALM3 CARD8 CASP1 CASP3 CASP8 CASP8AP2 CASP9 CAV1 CBX8 CCDC88A CCL3 CCL5 CCL8 CCNB1 CCND1 CCND2 CCND3
CCNK CCNT1 CCNT2 CCNY CCNYL1 CCNYL1B CCNYL2 CD24 CD33 CD40LG CDC20 CDC20B CDC42EP2 CDK5R1 CDK5R2 CDKN1B CFLAR CHN1 CHN2 CIMAP3 CKS1B CKS2 CLPS CLPSL1 CLPSL2
CLPX CNOT12 COQ8A COQ9 COX17 CTSA CTSC CTSH CWF19L1 CXCL1 DAB2IP DAD1 DAXX DAZAP2 DBF4 DBF4B DBNL DCP1A DCP1B DDOST DDX3X DELE1 DEPDC5 DEPTOR DGKQ
DLC1 DMWD DNM1L DNMT3L DOCK2 DOCK3 DOCK4 DOCK5 DOCK7 DPM2 DPM3 DUSP19 EBAG9 ECT2 EED EEF1A1 EFNA5 EGF EGFR ELMO1 ELMOD1 ELMOD2 ENTREP1 EPO ERBB3
ERCC5 ERCC6 EREG ERRFI1 ETAA1 EVI5 EVI5L EXPH5 FABP4 FAM13A FAM13B FAM20A FAM47E FBLN1 FBXW7 FERMT2 FLCN FN1 FNIP1 FNTA FNTB FRS2 FURIN FXN FYN
FZR1 GARNL3 GCN1 GDI2 GHR GHRL GIT1 GIT2 GM2A GMFB GMFG GMIP GNA12 GNAQ GNAS GNB1 GNB5 GNGT1 GPIHBP1 GPR158 GPRC5A GPRC5B GPRC5C GPRC5D GREM1
GRM5 GRTP1 GTF2F1 GUCA1A GUCA1ANB-GUCA1A GUCA1B GUCA1C GUCA2A GUCA2B HACD3 HBEGF HMGB1 HRAS HSP90AB1 HSPB2 HSPD1 HTR2A HTR2B IGF2 IGFBP3 IL2 IL6ST INSR IQGAP1 IQGAP2
IQGAP3 IRGM ITGA1 ITSN1 JUN KAT2B KRTCAP2 LAMTOR3 LARS1 LCK LGMN LLGL1 LLGL2 LRCOL1 LRRK2 LTC4S LTF LTK MADD MAL MALT1 MAP2K1 MAP2K2 MAP3K12 MAP3K13
MAP3K20 MAPK12 MAPK8IP2 MAPRE3 MARK2 MDM4 MEN1 MGST2 MIA2 MID1IP1 MLH1 MLST8 MMP15 MMP16 MMP17 MMP24 MNAT1 MOB1A MOB1B MOB2 MOB3A MOB3B MOB3C MSH2 MT3
MTCP1 MTMR12 MTMR9 MTSS2 MYO9A MYO9B NAA15 NAA16 NAA25 NANOS1 NANOS2 NANOS3 NBN NCF1 NCF1B NCF1C NCF2 NCF4 NCKAP1L NCOR2 NCS1 NCSTN NDUFA13 NEK9 NF1
NGF NKX3-1 NLRC4 NLRP1 NLRP12 NLRP3 NOD1 NOXA1 NOXO1 NPRL2 NRDC NRG1 NRG3 NRP1 NSMAF NUPR1 OCRL ODC1 OPHN1 PAK2 PARK7 PARP1 PARP16 PARP6 PARP8
PCNA PCOLCE PCOLCE2 PDCD5 PDE8A PDGFB PDGFRA PDGFRB PDPK1 PEX12 PHACTR4 PIK3CA PIK3R1 PIM1 PIN1 PINK1 PITRM1 PLAA PLAUR PLCB1 PLEK PLEKHG6 PLXNB1 POLD2 POLG2
POR PPP1R12B PPP1R15A PPP2R5A PPP2R5B PPP2R5C PPP2R5D PPP2R5E PPP4R3A PPP4R3B PPP4R3C PREX1 PREX2 PRKAG2 PRKCD PRKCE PRKRA PRSS22 PSAP PSENEN PSMC3IP PSMD14 PSME1 PSME2 PSME3
PSME4 PTEN PTPA PYCARD RAB29 RAB3GAP1 RAB3GAP2 RABEP1 RABEP2 RABGAP1 RABGAP1L RACGAP1 RACK1 RAD50 RAD51AP1 RAF1 RALBP1 RALGAPA1 RALGAPA2 RALGAPB RAMAC RAMACL RANBP2 RANGAP1 RAP1GAP
RAP1GAP2 RAPGEF2 RASA1 RASA2 RASA3 RASA4 RASA4B RASAL1 RASAL2 RASAL3 RASGRP3 RBCK1 RCVRN RFC1 RGCC RGS1 RGS10 RGS11 RGS12 RGS13 RGS14 RGS16 RGS17 RGS18 RGS19
RGS2 RGS20 RGS21 RGS3 RGS4 RGS5 RGS6 RGS7 RGS8 RGS9 RHEB RHEBL1 RIC8A RICTOR RING1 ROCK2 RP2 RPLP1 RPTOR SAE1 SAMD15 SAV1 SDHAF4 SEC23A SEC23B
SERINC1 SERINC2 SFRP2 SGSM1 SGSM2 SGSM3 SH3BP1 SH3PXD2A SH3PXD2B SIPA1 SIPA1L1 SIPA1L2 SIPA1L3 SIRT1 SKP1 SLC27A1 SLC39A10 SLX4 SMAP1 SMAP2 SMCR8 SNCA SOS1 SPDYA SPRY2
SRC SRGAP1 SRGAP2 SRGAP2B SRGAP2C SRGAP3 SSBP1 ST20 STAP1 STARD13 STARD8 STK11 STK3 STK4 STRADA STRADB STRIT1 STX4 STXBP5 STXBP5L SUZ12 SVBP SYDE1 SYDE2 SYNGAP1
TAB1 TAGAP TANK TAOK1 TAOK2 TBC1D1 TBC1D10A TBC1D10B TBC1D10C TBC1D12 TBC1D13 TBC1D14 TBC1D15 TBC1D16 TBC1D17 TBC1D2 TBC1D20 TBC1D21 TBC1D22A TBC1D22B TBC1D25 TBC1D26 TBC1D2B TBC1D3 TBC1D30
TBC1D3B TBC1D3C TBC1D3D TBC1D3E TBC1D3F TBC1D3G TBC1D3H TBC1D3I TBC1D3K TBC1D3L TBC1D4 TBC1D5 TBC1D7 TBC1D8 TBC1D8B TBC1D9 TBC1D9B TBCC TBCD TBCK TCL1A TCL1B TGFB1 TGFBR2 TGM2
THY1 TIAM2 TIFAB TIMELESS TIMM50 TIPRL TOM1L1 TOPBP1 TPX2 TREM2 TRIB3 TRIM23 TRMT112 TSC2 UBE2L3 UBE2N USP6NL UTP14A UTP14C VAV3 VCAN VCP VEGFA VRK3 VSIR
WDR20 WDR4 WDR41 WDR48 WNK1 WNT11 WRNIP1 XRCC4 XRCC5
